Organism: Mus musculus
Source: Enrichr library MGI Mammalian Phenotype 2017
Set type: genes associated with a phenotype

Genes (62):
Vsir, Lig4, Lcp2, Coro1a, Fyn, Il21r, Nfkbia, HLA-A, Ptpn22, Jak3, Stat1, Aire, Laptm5, Bhlhe40, Il2rb, Lat, Itgb2, Il15ra, Foxn1, Cd48, Il2ra, Trim21, Cbl, Il2, Bcl10,
Itgal, Ifng, Adcyap1, Mmp19, Vav1, Pip4k2c, Tbc1d10c, Map3k14, Foxo3, Mir146, Ptprc, Smad3, Clpp, Tnfrsf18, Cd1d1, Il6st, Dgkz, Slfn2, Dbnl, Slc33a1, Ets1, Map3k2, Nedd4, Il12rb2, Mapk9,
Zap70, Orai1, Igha, Pfdn1, Prkcq, Itgam, Pdcd1, Ahnak, Pik3cg, Mapk8, Cd3g, Npy1r

Set: MP:0001828 abnormal T cell activation
